Organism: Homo sapiens
Source: ChEA3 tissue library, innate immunity
Content: genes co-expressed with the factor in samples of this tissue

Co-expressed genes (300):
RP11-497J7.1, RP11-285A15.1, RP11-468N14.10, NMUR2, GOLGA2P1, SLCO6A1, USH1C, OR4P4, RP11-498M14.1, CTC-436K13.4, OR4K15, RP11-505K1.1, CTD-2011G17.1, MTATP6P4, RP11-306K13.1, OR5AR1, RP11-747E23.1, MTCYBP13, WFDC9, CTD-3051L14.14, RP11-144G6.13, OR5AM1P, HOXD12, OR2J2, AC013403.13,
OR2F2, ATP5F1AP4, IGHVIII-13-1, OR9G3P, RP11-80F22.16, MTCYBP8, SPATA31D5P, OR9L1P, C8A, RP11-1037D22.1, RP11-22C8.1, RP11-104C4.2, OR5M14P, KRT18P54, HOXD3, AC007256.5, RP5-1125M8.3, WASF1P1, AC093166.3, DEFB106B, C4orf51, RP11-536C10.2, AC009541.1, MTCO1P48, MUC12,
ZCCHC13, DSCR4, RP11-112L18.1, EI24P3, RPL32P9, HHLA1, FAUP2, GLUD1P9, RP11-655G22.2, NPAP1P6, CCER1, OR5BL1P, OR52H1, BNIP3P36, GRAMD4P1, AC114755.3, DEFB128, CACNA1S, BX682235.1, AC018717.2, OR2P1P, RP11-536C10.21, RP11-616M22.9, ELSPBP1, KRTAP10-2,
RP11-548K12.12, MUC16, SLC22A12, OR2M1P, MTCO3P9, GABRP, RP11-25C15.1, LCE1D, RP11-478L17.1, LCE1E, SLC7A15P, LCE6A, RP11-46D6.4, ACTG1P13, GSTA5, NANOGP9, FRG2LP, RP11-368M16.10, RP11-305F5.2, OR13Z1P, NEU2, OR8G7P, RP11-382F24.1, MTND1P27, MTCYBP23,
TMCO5A, MTND6P2, ATXN3, MTCO2P6, USP17L6P, CABS1, GSTA11P, OR4N5, MUC3A, OR8B4, ACTR6P1, CYP2A6, CTD-2613O8.1, RP4-593A12.1, SLC2AXP1, POTEB, LIPF, RP11-321E2.6, PRSS45P, RP11-33E15.1, SPATA31D2P, OR1D2, OR7E85P, KRT127P, OR13D2P,
MTND4P22, WFDC6, AC073072.6, AMTN, SLC6A5, RP11-690C23.3, OR2G6, OR2M2, POM121L2, MTND5P3, CYP2A13, MTND4P1, AC092601.1, RP11-154D9.1, RP11-15J23.1, PEX12P1, RPL5P21, RNF138P2, OR6C64P, MTCO3P38, RP11-155N3.4, MTND4P27, BRWD1P2, SMR3A, OR7E163P,
MTCO2P8, AC144838.2, AC018880.1, MTCYBP1, OR51C4P, RP11-380D15.2, PRELID1P2, MTCO1P8, TAS2R16, RPL31P60, RCC2P5, KRTAP11-1, PPP1R10P1, RP11-393N4.1, AC004911.2, AC010967.1, RP11-434C1.5, KRTAP10-3, RP5-905H7.7, OR5AZ1P, RP11-464I4.1, LRRC52, OR2T27, E2F4P1, CH17-248H7.3,
HDGFL1, PRSS3P1, PRR30, DEFB110, OR10D5P, RP11-24P24.1, OR51J1, MTCYBP15, AC097499.2, MTND6P16, RP11-136I13.2, OR8B1P, RP11-336N8.2, CDK2AP2P2, OR51H2P, MTCO2P25, RP13-278H16.2, MTCO1P45, DEFB121, TRAV9-1, RP11-288D15.1, AC130464.1, YRDCP3, HSPE1P14, WIZP1,
OR10J7P, MTCYBP29, ENPP7P3, OR51A2, MTCO3P10, RP11-983C2.1, PCNPP2, DGAT2L6, MTCYBP16, RP11-736K12.1, NKX6-3, MTND4P29, GARIN6, RP11-1003J3.1, RP11-326I11.1, OR2AP1, SCGB3A2, AP000435.3, AC009310.1, OR2T6, OR51A4, RP13-526J3.1, RP11-89A16.1, ZNF734P, TRIM64FP,
AADACL4, MTND4P33, RP11-2G17.1, MTCYBP5, MTCYBP24, OR2M4, CYP4F24P, AC007274.2, AC140725.8, AC073464.6, NXPE4, OR10A4, RP11-341A22.1, OR6N1, OPN5, AC005794.1, PRAMEF25, OR52Z1, OR52J3, ALG3P1, RP11-140I16.2, OR14C36, RP11-5P18.11, VN1R68P, MTCO2P7,
MTND5P27, RCBTB2P1, MTND5P32, MTATP6P14, OR52E5, FAM197Y4, PHB1P17, RP11-107P7.6, CTD-2089O24.2, LELP1, AC016991.1, CEACAMP9, RP11-74D3.2, OR10W1, RP11-454K7.2, RP4-666O22.3, MTND5P24, CUX2P1, OR7E5P, VN1R33P, RP11-200A13.1, MTND5P6, MYCLP1, NOTCH2P1, KB-1433G4.1,
RP11-375A20.1, GMNC, TSPY10, OR1M1, AC010154.2, DNAJA1P1, AC004866.3, GUCY2EP, BCL9P1, RP11-226P1.1, OR9G2P, OR2G1P, RP11-338I24.1, RP11-281H11.2, RP11-696F10.1, OR11H2, RP11-12D5.4, RP5-926E3.1, RP11-358N4.3, SPAG11A, RPL18AP2, KLK5, AC007875.2, RP11-629O19.1, RPS15AP34

Transcription factor: RFX6 (regulatory factor X6)
